Organism: Homo sapiens
Source: ChEA3 tissue library, endocrine glands
Content: genes co-expressed with the factor in samples of this tissue

Co-expressed genes (300):
CLSPN ISLR2 NR2E1 CDYL CFAP206 GSG1 ATP8B5P MALRD1 HCN1 CIART RP11-603K19.1 PAEP AC005077.7 PRR7 RP11-465I4.3 RPL12P7 RPL12P26 C1orf146 EIF4BP2 NPHS2 AC005740.3 RP11-510I6.2 PLPPR4 PLPPR2 DDX50P1
ADAM3A RPP21 GS1-184P14.2 RPL31P50 NPM3 HEATR5B NCF4 KHDC1 ING2 FBXW12 FAR2P3 STRN PLAC9 NOL9 RPL7P9 FANCC NALCN FAM27E3 CEP112 ACOXL MICB SFXN1 NAGK PDSS2 TECRP1
FAM86DP TTLL9 TRIM39 UGT1A1 BST1 ACSM2B SLIRP-OT1 KIAA1210 KLF8 CIBAR1P2 TENT4B GALNTL5 CATSPERB AJUBA PARPBP NUDT21 INPP5E GPR82 RPL10P3 EIF3EP2 GCSHP5 RP11-646D13.1 SLC8B1 BRD4 FAM227B
CCL15 GPATCH11 BRIP1 ZC3H12D GCSH PCDHGA5 BCORP1 NR1I3 THAP9 NTAN1 MS4A7 MNS1 CD27 SLC68A1 PARP11 RP11-805L22.2 STOML1 SPATA32 TNNT2 C20orf144 IRAK1BP1 RP11-169L17.3 SLC9A4 RPL12P1 C12orf43
FARSB RNF121 WFDC8 TJP1 SPTLC1 TMEM119 MIDEAS AC013262.1 AARS2 POLR1D RPH3A LZTS2 GNG7 PLA2G4E DNAH17 RPL34P31 NUP43 HACE1 ZNF157 ZNF8 RP11-77I22.4 ZNF880 IGFLR1 EIF2AK2 KLHDC8B
APBA2 KCNAB3 PFAS ANKS3 ZNF576 ZNF212 SLC36A3 VWA5B1 HSD17B7 AGMO MKNK1 TRMT2B ZSCAN25 MED22 MTBP ARFRP1 LHX9 AC007679.1 AC009237.8 DDIAS CMBL HACD1 DTD2 LRAT ZNF876P
LIN28B DFFA RHOXF2 AACS ZNF253 TTLL7 TECR HAX1 SPECC1L-ADORA2A ITGAD RNF220 MARCKSL1P2 TTC34 LNX2 RGS17 DGKB IQANK1 PLEKHS1 PPP1R27 NAPG NUDT7 MECR FBXL12 SHISA9 UBE3D
CDH7 SLC35F1 RP11-621K7.1 SLC44A5 SERAC1 CREG2 ZNF540 CARD19 LYPD3 ZNF268 TPP2 FCN1 ARLN CNTLN SRARP FFAR2 NDUFA10 LRRIQ1 ZNF776 PACS2 NBEAP1 NIPAL1 RPL34P27 RP11-153I24.5 CTSO
WDPCP P2RX5-TAX1BP3 PPIAP11 TYW2 ZNF724 PPIAL4G SKINT1L MINAR2 QPCTL FASTKD1 ZNF500 RSF1 SPPL3 CLVS1 INSYN1 OPA1 MTMR10 MRPL3 EXPH5 RP4-569D19.5 CFAP299 PDZD7 ACTR10 CTD-2192J16.17 ISG20
IGF2BP3 DCLRE1C NME6 WDR59 AKAP10 MALT1 AC136289.1 ATP1B2 CYSLTR1 RPL7P23 ACBD6 GRM6 PINLYP RP11-51O6.1 COG1 CDKAL1 ALG11 RBM48 ANXA5 PIGA HVCN1 RPP14 ALKBH6 SLC35B4 RDH13
LRCH3 HELB UTP6 ZBTB37 TMEM169 SLC25A32 ZNF674 RP11-325O24.5 DRC9 CYP2B6 CORO2A CENPBD2P GPR137C ADAM22 TANGO2 ZCCHC9 FANCA KCNE3 WHAMM DYNLT3 CSF3R CEP152 CDH18 WNT2B CASS4
RGMA ZNF587 IPO5P1 RNLS KLHL6 POU5F2 DDX10 SCIMP CCDC141 MARCHF9 ZNF66 SSB CYP8B1 PAPOLG CTDSPL2 PPID S1PR3 SRD5A3 DHX37 TMEM161B RP11-44M6.3 KCNMB4 MYO3B DCK RP11-449H3.3

Transcription factor: ZNF260 (zinc finger protein 260)
